Organism: Homo sapiens
Source: ChEA3 tissue library, endocrine glands
Content: genes co-expressed with the factor in samples of this tissue

Co-expressed genes (300):
SLC25A6P5 TAF2 RP11-456P18.2 ATF4 BICD1P1 NUTM2E WASHC2C OGFOD1P1 SNX8 RP11-365D23.2 TNFRSF10D WASHC5 IQCJ REC114 ATP6V1C1 CICP16 SLC23A1 POU4F3 UAP1L1 AP5Z1 SLC25A44 KISS1 TSC1 RP11-18B3.3 LATS2
MTCO1P4 APOBEC4 FBXO28 RNF185 RPL12P24 GZMM AP001331.1 FOXD4L6 AEN ATP6V0D1 NPM1P26 KRT18P4 ST13P21 TCF24 RP1-102G20.2 CHM TNKS2 POU1F1 WASHC2A GALR2 MTND1P5 DLX2 GHC-602D8.2 TMEM95 WDR26
LHX4 TP53INP1 RB1CC1 RP11-1281K21.1 TRHR KIDINS220 OR2L13 RP11-430G17.1 NHLH1 DIP2B ASXL2 CALHM4 PPRC1 UBR5 EPHA6 MARK2P6 DCDC2C PEA15 TMEM81 SPATA25 KDM5C KLRC3 ADAM11 ATP6V1H CEP162
OR5AU1 ASS1P12 ASH1L OR2L2 NPTN SAP18P3 MRPS15P1 LAMP1 RP4-764D2.1 RP11-361M10.3 RP11-1006G14.5 ZBTB40 FREY1 RC3H2 KRT8P29 FUT5 MICU1 POU2F1 AFF4 SMARCE1P3 MAP3K19 AOC2 PPP1R2P6 TEAD1 SACK1G
TMEM74 RBM19 ZFYVE26 OVGP1 TEX10 GOLT1A CLK3P2 ATG14 PRPS1P2 MXD1 CTB-60B18.10 PABPN1L VPS41 RP1-186E20.1 SIGLEC18P C8orf88 PDC CCDC17 FOXD4 CCDC169-SOHLH2 POU5F1P4 RAB5CP2 ZNF207 TEX13D VN1R11P
AP000350.6 RP11-45M22.4 RP5-1065J22.4 KDM5B RP1-232L22__A.1 RP11-727F15.14 SLC12A6 CTNS GTF2H1 NDUFAF4P4 LGALS8 GBA1 RP11-46A10.8 MARK3P3 TRPM7 TTC24 HELZ CIAO2AP2 HEXB MAP1LC3B FNDC7 MEP1B SRP72P2 FNDC11 NOC3L
CLDN19 RP11-14I17.1 SLFN12 KYAT1 LZTFL1 OSTM1 PRDX3P3 CHRM4 DVL2 GPR152 CTD-2396E7.7 OR10V2P CNTF AC006355.3 CFAP20 RP3-391O22.3 UBR4 RP11-779O18.2 POMZP3 EIF5 CREB5 TET3 SNX32 SPATA2 SLC10A5P1
DIAPH3 LINGO3 LY96 PIP5K1A SRSF3 PGAM1P3 GLMP UBN1 RP11-417N10.3 NUDT17 QSOX2 CLCA3P IMMP1LP3 RP11-723O4.3 GARIN5B CTSA AC079112.1 PUM1 HNRNPC RAD18 SLC7A5P1 TRIM64EP DOHH MCOLN1 MFRP
SLC43A1 REXO1L8P MTCO2P4 ATP6V0E1 CDCP2 SBNO1 AC004945.1 FOXD3 ALOXE3 UTP20 RIMOC1 TAF5 SART3 CWC22 TPTE2 SMNDC1 SLC3A2 OTP SLC9A3P1 PSMD1 LRRC37A15P ZFYVE1 CTD-2623N2.3 FLCN SENP3
PSMA2P1 DPPA2P2 UBXN7 RAB3GAP2 RNF114 CREBRF FOXD4L1 HRH1 REM2 POLH PCF11 SNAPC1 IP6K1 AC007279.2 RLF ADNP2 MFSD1 POU5F1P3 SDAD1P1 TUFT1 IGF2R GLA SNAI1 TAS2R10 ZNF300
RRP8 GPR79P RP11-767N6.2 ZNF317 SNX16 ARF4 XRN1 ZNF654 KLHL24 SPNS1 RP1-138B7.4 RP11-686D22.7 PPT1 GPATCH3 XKR6 RP11-392O18.2 PLD6 ASAP1 HCFC1 TMBIM6 RP11-20I23.3 RP11-463D19.2 MYSM1 USP32 DMRTA1
PTPDC1 MARK2P17 CD300LB RP1-102G20.4 NEMP1 TAS2R9 SON SLC35G6 RP11-475I24.1 C5orf34 SLC7A5P2 GBF1 BRAP AKAP17BP HSPE1P22 WNT8B ELK1 PAPOLB ATP13A3 RP11-339B21.8 PISD TFAP2E MAP7D2 SBDSP1 RP11-686D22.3

Transcription factor: ZNF79 (zinc finger protein 79)
